Organism: Mus musculus
Source: Gene Ontology annotations
Aspect: cellular component
Evidence codes: IBA biological aspect of ancestor; IDA direct assay; IEA electronic annotation; ISO sequence orthology; ISS sequence or structural similarity

Genes annotated directly (8):
- Itga7: part of, IEA; IBA; ISO
- Itga5: part of, IEA; ISO
- Itgb1: part of, IBA; ISO
- Itgb3: part of, IBA; ISO; IEA
- Itga6: part of, IDA PMID:8707838; IEA
- Itgav: part of, IEA; ISS; ISO
- Itgb4: part of, IDA PMID:8707838; IEA; IBA
- Pmp22 (peripheral myelin protein 22): part of, IDA PMID:16436605

Genes annotated directly: part of, IEA (10):
Itgax, Itga2, Itga11, Itgam, Itga9, Itga1, Itga2b, Itga10, Itga4, Itgal

Genes annotated directly: part of, IEA; IBA (4):
Itga3, Itga8, Itgad, Itgae

Genes annotated directly: part of, IBA (6):
Itgb2, Itgb2l, Itgb5, Itgb7, Itgb8, Itgbl1

Further genes annotated to more specific terms (5):
Tspan32, Emilin1, Plp1, Itgb6, Lyn

GO term: integrin complex
A protein complex that is composed of one alpha subunit and one beta subunit, both of which are members of the integrin superfamily of cell adhesion receptors; the complex spans the plasma membrane and binds to extracellular matrix ligands, cell-surface ligands, and soluble ligands.
Identifier: GO:0008305
Parent terms: is a protein complex involved in cell adhesion; is a plasma membrane signaling receptor complex
Child terms with annotated genes: integrin alpha1-beta1 complex (2); integrin alpha2-beta1 complex (3); integrin alpha3-beta1 complex (2); integrin alpha4-beta1 complex (3); integrin alpha4-beta7 complex (2); integrin alpha5-beta1 complex (2); integrin alpha6-beta1 complex (2); integrin alpha6-beta4 complex (1); integrin alpha7-beta1 complex (2); integrin alpha9-beta1 complex (2); integrin alpha10-beta1 complex (2); integrin alpha11-beta1 complex (2); integrin alphav-beta1 complex (2); integrin alphav-beta3 complex (3); integrin alphav-beta5 complex (2); integrin alphav-beta6 complex (2); integrin alphav-beta8 complex (2); integrin alphaL-beta2 complex (3); integrin alphaM-beta2 complex (3); integrin alphaX-beta2 complex (3); integrin alphaD-beta2 complex (3); integrin alphaE-beta7 complex (2); integrin alphaIIb-beta3 complex (3)
